# GO0034454 microtubule anchoring at centrosome

Organism: Homo sapiens
Source: miEAA, miRWalk GO mature

microRNAs (16):
hsa-miR-103a-3p, hsa-miR-125a-5p, hsa-miR-130b-3p, hsa-miR-148b-3p, hsa-miR-16-5p, hsa-miR-181a-3p, hsa-miR-181a-5p, hsa-miR-18a-3p, hsa-miR-192-5p, hsa-miR-21-5p, hsa-miR-33a-5p, hsa-miR-373-3p, hsa-miR-375-3p, hsa-miR-615-3p, hsa-miR-9-5p, hsa-miR-93-5p
